Pathway: homocysteine and cysteine interconversion
Species: Saccharomyces cerevisiae
Database: YeastCyc, ConsensusPathDB

Genes (4):
- CYS4 (cystathionine beta-synthase CYS4)
- STR2 (cystathionine gamma-synthase)
- STR3 (cystathionine beta-lyase STR3)
- YML082W (putative cystathionine gamma-synthase)
